Organism: Homo sapiens
Source: Probes & Drugs

Targets (3):
- AGTR1 (angiotensin II receptor type 1): biochemical pActivity 9.1
- AGTR2 (angiotensin II receptor type 2): biochemical pActivity 10.04
- SLC22A12 (solute carrier family 22 member 12): inhibitor; drug target

Compound: PRATOSARTAN
